open-angle glaucoma
Homo sapiens, DISEASES (Jensen lab), experiments channel; confidence from 1 to 5

A glaucoma characterized by optic nerve damage resulting in progressive loss of visual field and increased pressure in the eye due to trabecular blockage.

Identifier: DOID:1067
Synonyms: compensated glaucoma; compensative glaucoma; glaucoma simplex; Open Angle Glaucomas; simple glaucoma; wide-angle glaucoma
Parent terms: is a glaucoma
Child terms with annotated genes: low tension glaucoma (6)

Genes annotated directly: confidence 1, TIGA (594):
BAG6 BMP2 RHOC PDZK1IP1 COL16A1 IDE C12orf57 DDAH2 MTMR11 EFNA4 WNT3 BBS9 CREBRF VSIR SMIM18 GATD1 TBC1D10A GFER STOX2 SEMA3C NPC2 KIF11 NDC1 MINAR2 ITPR2
SEMA3B ADGRB2 LY6G6D CFDP1 ALCAM H1-8 ZNF774 SYNE3 TAFA3 TEX15 AZU1 ZSWIM5 KCNK5 SPC24 FHL3 ATN1 SCN3A SHC1 VPS41 PLEKHS1 ABRA DLEU7 EPHA10 APOM BCAS3
MYH8 NPAS2 YAP1 MTCH2 PIBF1 RORA PRTN3 SLC38A3 RPL3L TES TP53I11 CNTF BCAR3 LSM2 TMEM245 CLIC5 PNPLA2 SLC25A45 ENO2 CASTOR1 HERC2 TOE1 ARHGAP21 TMEM119 MAB21L4
PIGC PARD3B GSR SEMA3E LSMEM2 ISCU AGBL2 MDFI RPE65 TSC2 TSPAN4 AIRIM SNIP1 METTL15 WDR75 LST1 AFAP1L1 SKP1 JAKMIP2 MTSS2 MYL4 ITGB3 GCAT TTLL5 CYB561D2
HORMAD2 TRIB2 TNF SIX5 ADGRL3 WNT2B HSF2 HYAL1 SPTBN1 ATP6V1G2 HSD17B7 HYAL2 HSPA1A GTF2E2 SORCS2 ARHGAP1 CALD1 COL4A2 ENO4 WHR1 ACTC1 COL4A3 BNC2 KCNK16 VARS1
PPM1A PLXND1 ZMYND10 DCST2 SPSB2 CYP26A1 BCL2L13 ARHGEF16 PEF1 SMAD6 PPP1R12B NTHL1 DDB2 LY6G5C DMWD PRRC2A PKD1 CFAP300 ZBTB12 GNAI2 TMEM115 GLIS3 NOL12 DCST1 OXR1
OSM PURG AHCYL1 SMARCA4 MSRB1 ZNF276 FANCA SYN3 DBH MSI2 CIMIP6 GSX2 SPOCD1 C1orf105 ZBTB7B ISCA2 NRP2 FOXL1 NR5A2 TUSC2 BABAM2 CASP7 ANKRD54 CHST1 DNAJB14
PRKCE ATG13 RASSF1 SNX32 CRTC3 LDLR OR4C3 NKX2-5 GNAT1 VAV2 AGBL3 PELO SLC40A1 TSC22D2 LRRC37A2 KCNK17 ALX3 NTAQ1 HARBI1 PRKAG2 ZNF516 CST6 SYNDIG1L MPIG6B PLPPR3
GJD2 SPINK1 GTF2A1 AKAP1 CHID1 NEU1 FZD4 USP40 CEND1 ELP1 AGXT STRIP1 SUPT3H FLI1 ZFP57 SEMA3F SLMAP CYP26C1 KBTBD8 SPIRE2 LINC03041 MICAL2 HMGA2 MISP SIX3
THSD4 DRAP1 HSPA12A CROCC2 TMEM135 SLC25A22 ITGB5 PHB1 FBXO46 ELANE TBPL1 LTBP2 PHOSPHO1 HCRTR1 EIF3L H2AZ1 PTMS CATSPER1 ARHGEF3 TM4SF20 INPP5B SPATA33 EHMT2 MED16 BRD3OS
VPS45 LIF LY6G5B CAMK1D ZFP1 MTERF4 SNRPD2 USP41P AREL1 SLC50A1 LY6G6F FOSL1 RERE CD151 B3GAT1 JAZF1 NEDD4 TRIM49B SLC38A11 KALRN LAG3 EIF1AD SART3 ABLIM3 NCR3
ABHD16A NDUFB10 ZNF74 GNL2 SRBD1 SAYSD1 LRP12 SCARF2 CHSY3 GNB3 NPRL2 FNBP4 ARHGAP20 FAM53B MYO16 NELFE EFCAB13 ZNF408 SF3A3 CTNND1 OR4A47 NUP160 ANKRD55 ZNF366 GLB1L2
APP CFD FRMD8 IL34 SF3B3 WNT9B GFPT1 FOXF1 RHO AIF1 DDR2 GIPR CSNK2B HSPA1B FOXC2 FOXA3 LENEP RPH3A COL8A1 TPI1 UBL4B TRIM71 CD4 TASOR RHEB
STIL UAP1 PDGFRL PIDD1 SYT13 TFEC CHIC2 SLC30A10 EYA2 CORO1C MCPH1 NIPSNAP3B PPM1J PLAC9 BANF1 AP2A2 CTNNAL1 CKS1B GABPA ORC5 H1-0 TIMP3 NFKBIL1 PRTG TSGA10IP
ANXA11 LY6G6C CREB5 SYMPK NFIA FCF1 FAT4 ZFP91 VCPKMT FLAD1 SNED1 NHERF2 FDX1 SLC2A12 CDCA8 LTB POU3F1 ANTXR1 ADAMTS6 PTCD2 ANKRD50 THADA SYNGR3 ACTL7B ACTL7A
SAG TCF7 FNBP1L LPXN IFT43 MET ABITRAM R3HDM4 HLA-G DPYSL3 UMPS HHEX INTS13 SELPLG LHPP NHLRC2 RSPH6A C10orf105 NOX4 CFB CDH23 ANAPC1 GLIS1 TSHR DAPP1
TRIL MEIOSIN CDC42BPA SLC45A1 NAA80 GLRX5 ERG FAM13A TRIM64C CSNK2A2IP ANGPT2 NOXO1 TEAD1 SF3B4 DNM3 SCYGR1 GOSR2 OTUD7B IFT122 FICD C11orf68 CFL1 TBC1D8 F2 TIGD2
ZNF652 ABI3BP TLE3 MED15 TNS1 PTBP1 VPS9D1 RSPO1 HYAL3 C2 DNALI1 FOXP4 LSM8 GPANK1 VAC14 ADAMTSL2 MYMK BID SLC25A16 PTPN11 KLF5 CYP4A22 EXOC6 MYH13 CACNA2D2
COBLL1 ZFP36L2 RELN CWC27 SART1 MUS81 HLA-F RBPMS TGFB3 MICAL3 PPP4R3B DYSF FLNB ATG16L1 SGSM2 TCF7L2 RPL31 LRMDA CCDC3 CELF2 EFNA3 NR2E3 DXO PRTFDC1 FAM163B
SIX2 MTHFSD GPR162 TAF4 BMPER RPLP2 SKIC2 KLHL22 CRHR1 TESK2 GRM5 CTSW EMCN CACFD1 SARDH KLHL38 EFEMP2 DMPK SEPTIN7 OCA2 PCSK5 POLR2L TFG C4A TSPAN18
ADAMTS19 ZMYND8 OR4C5 PALM TBX2 GLYAT SPATA2L ETV5 MLF2 CDK10 ANGPTL8 RASGRP3 RPS2 LTA BCAR1 ZFPM2 GALR3 TMCC1 HSPA1L TBL3 MUTYH SLC6A15 LAMTOR3 DOCK6 ADAM15
CNOT10 ZNF280D DDX39B CAMKMT ADAMTS13 L2HGDH GNGT2 EFNA1 SLC44A4 SOS2 VDAC1 C6orf47 QPCTL CTTNBP2 FLVCR2 PYGO2 PCLO TRIOBP RNF151 CKAP5 IQGAP1 COL5A2 TET1 CCDC85B LTBP1
TMEM254 CAPZA2 CDH4 ABI3 LRRC23 DPM3 ZNF638 ENPP6 OR5B21 MFF KANK2 CTRB2 ITGA1 TAL1 CDCA3 SHTN1 PTPN1 DGKD CTRB1 C5orf15 BNIP1 UTP11 HPDL ZNF598 OR4S1
DCLRE1A TRAPPC11 P3H3 CLIC1 PRDM16 WRN NPW PARVA FIBP SYT2 USP5 CRACR2B MTUS1 SLC6A17 TYR CDC27 SLC2A6 IFRD2 PSAP

Genes annotated directly: confidence 2, TIGA (171):
ABCA1 ABLIM2 ACOXL ADAMTS15 ADAMTS18 ADAMTS8 ADPRS AFAP1 AGO3 ALDH9A1 ANGPT1 ANGPTL2 ANKH APBB2 ARHGEF12 ARVCF ATXN2 BICC1 BUB1 C14orf39 C5orf67 CADM2 CAPZA1 CAV1 CAV2
CCDC117 CDC7 CDH11 CDKN1A CDKN2A CDKN2B CHEK2 COL11A1 COL24A1 COL4A1 COL8A2 COMT DDHD1 DGKG DMRTA1 DYNLT1 EFEMP1 EGLN3 EHBP1L1 EMID1 ETS1 EWSR1 EXOC2 FAM89B FBXO32
FERMT2 FMNL2 FNDC3B FOXC1 GARNL3 GAS2L1 GAS7 GBGT1 GLP2R GMDS GNB1L GNPNAT1 GPR88 GRIK4 HSCB HUS1B IRF4 KCNK7 KREMEN1 LMO7 LMX1B LOXL1 LPP LTBP3 LYPLAL1
MADD MAP3K11 MAP7D1 ME3 MECOM MED22 MGST3 MOV10 MTAP MTFR2 MVB12B MYBPC3 NOC3L NR1H3 NT5C1B NUDT7 OBP2B OLFM3 OSR1 OTULIN PCNX3 PDE7B PIK3C2A PKHD1 PLCE1
PLEKHA7 PML PNPT1 POLR3B POU2F3 POU6F2 PRPF40A PRSS23 PSMC3 RAB44 RALGPS1 RAPSN RARB RASL10A RASL11B RCVRN RELA RFX4 RHBDD3 RIC8B RPL7A RPS13 RTL10 RUNX2 SCFD2
SCYL1 SH2B3 SIPA1 SIX1 SIX4 SIX6 SLC39A13 SMG6 SPI1 SPTSSA SRR SRSF3 ST7L STK38 STOML1 SURF1 SURF6 SYTL3 TBC1D21 TBX1 TCF12 TEKT2 TFAM TFAP2B TFAP2D
TGFBR3 THRAP3 THSD7A TLCD5 TMCO1 TMEM181 TMEM212 TOP2B TRAPPC3 TSR1 TTC28 TULP4 TXNRD2 UCHL3 UCK2 VCAM1 XBP1 ZBTB34 ZBTB43 ZBTB44 ZNRD2
